Single umbilical artery
Homo sapiens, DisGeNET, all sources

UMLS: C1384670
Class: Congenital Abnormality

Score 0.1 to 0.3 (27):
FOXF1, CASR, FANCB, GATA6, HOXD13, HSPG2, NRAS, POR, RAF1, WNT3, ARID1A, PIGL, WASHC5, NIPBL, PGAP2, CCDC22, MKS1, PIGV, PACS1, MCTP2, TRAF7, PIGO, PIGY, SCARF2, PGAP3,
TAPT1, PIGW

Score below 0.1, mostly text-mined (1):
AFP
